Relations of Homo sapiens MS4A7 in curated interaction databases, through Pathway Commons

MS4A7 interacts with CD72 (IntAct/BioGRID) [PMID 32296183]; CPNE7 (IntAct/BioGRID) [PMID 28514442, 33961781]; DRAM1 (IntAct/BioGRID) [PMID 32296183]; EMP1 (IntAct/BioGRID) [PMID 32296183]; HMGCL (IntAct/BioGRID/HPRD) [PMID 16169070]; IGFBP5 (IntAct/BioGRID) [PMID 32296183]; ITGB2 (IntAct/BioGRID) [PMID 32296183]; LAT (IntAct/BioGRID) [PMID 32296183]; PLN (IntAct/BioGRID) [PMID 32296183]; PMP22 (IntAct/BioGRID) [PMID 32296183]; SLC35F6 (IntAct/BioGRID/HPRD) [PMID 16169070].